calcium oxalate nephrolithiasis
Caenorhabditis elegans, Alliance of Genome Resources disease annotations

A nephrolithiasis that is characterized by characterized by stones composed of calcium oxalate and that has material basis in compound heterozygous mutation in the SLC26A1 gene on chromosome 4p16.

Identifier: DOID:0080652
Synonyms: calcium oxalate urolithiasis; CAON
Parent terms: is a nephrolithiasis
Child terms with annotated genes: hypophosphatemic nephrolithiasis/osteoporosis (2); X-linked nephrolithiasis type I (1)
Evidence codes: IEA electronic annotation

Associated genes (11):
- cah-6 (Carbonic anhydrase): marker via orthology, IEA based on Ca2 (Rno)
- let-805 (Fibronectin type-III domain-containing protein;SHOCT domain-containing protein): implicated via orthology, IEA based on FN1 (Hsa)
- mlt-11 (Papilin): marker via orthology, IEA based on AMBP (Hsa)
- mlt-7 (Peroxidase mlt-7 light chain): marker via orthology, IEA based on MPO (Hsa)
- skpo-1 (Peroxidase skpo-1): marker via orthology, IEA based on MPO (Hsa)
- skpo-2 (peroxidase): marker via orthology, IEA based on MPO (Hsa)
- sulp-2 (STAS domain-containing protein): implicated via orthology, IEA based on SLC26A1 (Hsa)
- sulp-3 (Sulfate permease family protein 3): implicated via orthology, IEA based on SLC26A1 (Hsa)
- sulp-4 (STAS domain-containing protein): implicated via orthology, IEA based on SLC26A1 (Hsa)
- sulp-5 (STAS domain-containing protein): implicated via orthology, IEA based on SLC26A1 (Hsa)
- ZK287.4 (BPTI/Kunitz inhibitor domain-containing protein): marker via orthology, IEA based on AMBP (Hsa)

Further genes annotated to more specific terms (3):
clh-5, nrfl-1, ZK563.2
